Organism: Danio rerio
Source: ZFIN single-gene phenotypes, by affected structure or process (part 2 of 2)
Aspect: biological process

Genes whose perturbation gives this phenotype, continued:
- kif7: (process quality) f1Tg + CRISPR3-kif7 ZDB-PUB-200802-10; (disrupted) AB + MO1-kif7 + MO4-tp53 ZDB-PUB-090324-16
- klf8: (arrested) AB + MO1-klf8 ZDB-PUB-170720-15; (process quality) AB + MO1-klf8 ZDB-PUB-170720-15; (arrested) AB + MO2-klf8 ZDB-PUB-170720-15; 1 more
- klhl31: (disrupted) s883Tg + MO1-klhl31 ZDB-PUB-090310-18
- kmt2d: (process quality) co10Tg + MO2-kmt2d + MO4-kmt2d ZDB-PUB-150515-6; (process quality) f1Tg + CRISPR13-kmt2d ZDB-PUB-200802-10
- lamc1: (decreased process quality) lamc1<sa379/sa379> ZDB-PUB-210928-13
- lft1: (process quality) lft1<a145/a145> (AB/TL) ZDB-PUB-181118-19; (decreased occurrence) lft1<a145/a145> (AB/TL) ZDB-PUB-181118-19
- llgl1: (disrupted) llgl1<mw83/mw83>; mw45Tg ZDB-PUB-200828-4; (disrupted) WT + MO1-llgl1 ZDB-PUB-200828-4
- llgl2: (decreased process quality) twu34Tg + MO1-llgl2 ZDB-PUB-130403-12
- lmo7b: (disrupted) WT + MO1-lmo7b ZDB-PUB-081203-21; (disrupted) WT + MO2-lmo7b ZDB-PUB-081203-21
- lpar3: (disrupted) AB + MO2-lpar3 ZDB-PUB-121102-39
- lrrc10: (disrupted) AB + MO1-lrrc10 ZDB-PUB-070711-20
- ltbp3: (decreased process quality) WT + MO2-ltbp3 ZDB-PUB-110609-24
- masp1: (decreased process quality) AB + MO4-masp1 ZDB-PUB-170305-1
- mcamb: (decreased occurrence) TU + MO3-mcamb ZDB-PUB-170608-5
- med12: (decreased occurrence) med12<t25870/t25870> ZDB-PUB-180724-6
- med14: (decreased process quality) med14<s231/s231> ZDB-PUB-150317-4; (decreased process quality) WT + MO1-med14 ZDB-PUB-150317-4
- mef2ca: (disrupted) WT + MO5-mef2ca ZDB-PUB-090217-21
- mef2cb: (arrested) WT + MO2-mef2cb ZDB-PUB-120706-11
- megf8: (process quality) WT + MO1-megf8 ZDB-PUB-090217-44
- meis1b: (disrupted) WT + MO2-meis1b ZDB-PUB-080801-2
- meis2b (Meis homeobox 2b): (disrupted) zf13Tg + MO2-meis2b ZDB-PUB-120928-16; (disrupted) zf13Tg + MO3-meis2b ZDB-PUB-120928-16
- mgaa: (disrupted) WT + MO1-mgaa ZDB-PUB-100105-40; (disrupted) twu34Tg + MO1-mgaa ZDB-PUB-100105-40; (disrupted) WT + MO3-mgaa ZDB-PUB-100105-40; 1 more
- mib1: (disrupted) mib1<ta52b/ta52b>; twu34Tg ZDB-PUB-130124-17
- mir128-1: (process quality) s883Tg + MO1-mir128-1 ZDB-PUB-200214-3
- mmd: (disrupted) AB + MO1-mmd ZDB-PUB-120724-8
- mmp21: (process quality) twu34Tg + MO3-mmp21 ZDB-PUB-151006-2; (process quality) AB + MO3-mmp21 ZDB-PUB-151006-2; (process quality) twu34Tg + MO1-mmp21 ZDB-PUB-151006-2; 3 more
- mpc1: (decreased occurrence) TU + MO1-mpc1 ZDB-PUB-170412-6
- mto1: (disrupted) mto1<zf3385/zf3385> (AB) ZDB-PUB-210410-11
- myh9a: (disrupted) WT + MO1-myh9a ZDB-PUB-110823-5
- nckap1 (NCK-associated protein 1): (process quality) twu34Tg + CRISRP1-nckap1 ZDB-PUB-200506-13
- nde1: (disrupted) WT + MO1-nde1 ZDB-PUB-110325-15
- ndrg4: (disrupted) f1Tg + MO2-ndrg4 ZDB-PUB-080415-16; (disrupted) WT + MO2-ndrg4 ZDB-PUB-080415-16
- ndufb11: (decreased occurrence) gib003Tg + MO1-ndufb11 + MO2-ndufb11 ZDB-PUB-150430-5; (decreased occurrence) WT + MO1-ndufb11 + MO2-ndufb11 ZDB-PUB-150430-5
- nek8: (absent) nk20aEt; nkuasgfp1aTg + MO3-nek8 ZDB-PUB-120628-4; (disrupted) li1Tg + MO1-nek8 ZDB-PUB-130710-56; (disrupted) AB/TU + MO1-nek8 ZDB-PUB-130108-4; 1 more
- ninj1: (disrupted) twu34Tg + CRISPR1-ninj1 ZDB-PUB-190516-22; (disrupted) twu34Tg + MO1-ninj1 ZDB-PUB-190516-22
- nkx2-5 (NK2 homeobox 5): (decreased process quality) nkx2.5<vu179/vu179> ZDB-PUB-141224-4
- nkx2.7: (disrupted) twu34Tg + MO3-nkx2.7 ZDB-PUB-090123-18
- nme3: (process quality) WT + MO2-nme3 ZDB-PUB-180817-1; (process quality) WT + MO1-nme3 ZDB-PUB-180817-1
- nme5: (disrupted) AB + MO1-nme5 ZDB-PUB-200403-112
- npas4l (neuronal PAS domain protein 4 like): (disrupted) npas4l<sk4/sk4> ZDB-PUB-070813-11; (disrupted) npas4l<s5/s5> ZDB-PUB-070813-11
- nphp3: (disrupted) li1Tg + MO2-nphp3 ZDB-PUB-130710-56
- nphp4: (disrupted) WT + MO3-nphp4 + MO4-tp53 ZDB-PUB-110602-26; (process quality) WT + MO5-nphp4 ZDB-PUB-120503-24; (process quality) WT + MO4-nphp4 ZDB-PUB-120503-24; 3 more
- npl: (decreased occurrence) twu34Tg + MO1-npl ZDB-PUB-181221-1
- ntn1a: (disrupted) WT + MO2-ntn1a ZDB-PUB-141030-1
- nucleolin: (disrupted) chb1Tg + MO1-ncl + MO4-tp53 ZDB-PUB-131029-21; (disrupted) chb1Tg + MO1-ncl ZDB-PUB-131029-21
- numb: (disrupted) twu34Tg + MO5-numb ZDB-PUB-180531-6
- nup133: (process quality) li1Tg + MO2-nup133 + MO3-nup133 ZDB-PUB-190322-5
- nup37: (disrupted) twu26Tg + MO2-nup37 ZDB-PUB-170615-9; (disrupted) twu26Tg + MO1-nup37 ZDB-PUB-170615-9
- nup43: (disrupted) twu26Tg + MO1-nup43 ZDB-PUB-170615-9; (disrupted) twu26Tg + MO2-nup43 ZDB-PUB-170615-9; (disrupted) WT + MO1-nup43 ZDB-PUB-170615-9; 1 more
- ocrl: (disrupted) AB/TL + MO3-ocrl ZDB-PUB-120111-34
- odad2: (process quality) twu34Tg + MO2-odad2 ZDB-PUB-130722-12
- odad3: (disrupted) WT + MO2-odad3 ZDB-PUB-131024-15
- ofd1: (process quality) WT + MO1-ofd1 ZDB-PUB-081031-7; (process quality) WT + MO3-ofd1 ZDB-PUB-081031-7
- oma1: (disrupted) AB + MO1-oma1 ZDB-PUB-150916-18
- opa1 (OPA1 mitochondrial dynamin like GTPase): (disrupted) AB + MO1-opa1 ZDB-PUB-130408-11
- orc1: (disrupted) WT + MO1-orc1 ZDB-PUB-190131-3
- orc4: (disrupted) WT + MO1-orc4 ZDB-PUB-190131-3
- orc6: (disrupted) WT + MO1-orc6 ZDB-PUB-190131-3
- pacrg: (disrupted) twu34Tg + MO1-pacrg ZDB-PUB-180531-6
- pak1: (decreased process quality) WT + MO2-pak1 ZDB-PUB-140516-11; (decreased process quality) twu34Tg + MO2-pak1 ZDB-PUB-140516-11
- pard6a: (disrupted) AB/TL + MO2-pard6a ZDB-PUB-211005-1
- pdcd4b: (disrupted) TL + MO2-pdcd4b ZDB-PUB-130422-1
- pdgfra: (decreased occurrence) pdgfra<smh1300Gt/smh1300Gt>; twu34Tg ZDB-PUB-170209-18
- pdlim7: (arrested) WT + MO4-pdlim7 ZDB-PUB-091120-30; (disrupted) WT + MO4-pdlim7 ZDB-PUB-091120-30; (arrested) WT + MO3-pdlim7 + MO4-pdlim7 ZDB-PUB-091120-30; 2 more
- piezo2a: (decreased process quality) WT + MO1-piezo2a ZDB-PUB-200422-37
- pih1d2 (PIH1 domain containing 2): (process quality) pih1d2<ja103/ja103> ZDB-PUB-180510-7
- pkd1l1: (decreased process quality) pkd1l1<hsc117/hsc117> (AB) ZDB-PUB-230907-67
- pkd2: (disrupted) WT + MO6-pkd2 ZDB-PUB-080422-5; (disrupted) WT + MO3-pkd2 ZDB-PUB-100223-49; (process quality) twu34Tg + MO3-pkd2 ZDB-PUB-100826-13; 1 more
- pkp2: (disrupted) AB + MO1-pkp2 ZDB-PUB-121121-24; (arrested) AB + MO1-pkp2 ZDB-PUB-121121-24
- plcb2: (disrupted) AB/TL + MO1-plcb2 ZDB-PUB-200830-4; (disrupted) AB/TL + MO2-plcb2 ZDB-PUB-200830-4
- pnpo: (disrupted) hn1Tg + MO1-pnpo ZDB-PUB-191017-6
- poc1b: (disrupted) WT + MO1-poc1b ZDB-PUB-091221-11
- popdc1: (disrupted) pd15Tg/pd15Tg + MO1-popdc1 (AB) ZDB-PUB-200828-5; (disrupted) AB + MO1-popdc1 ZDB-PUB-200828-5
- popdc2: (process quality) WT + MO1-popdc2 + MO2-popdc2 ZDB-PUB-120202-12
- pou6f1: (decreased occurrence) AB + MO1-pou6f1 ZDB-PUB-181118-6
- pparg: (process quality) WT + MO3-pparg ZDB-PUB-191120-7
- ppm1kb: (disrupted) AB + MO1-ppm1kb ZDB-PUB-070330-30
- ppp2r3a: (disrupted) ppp2r3a<zf747/zf747> ZDB-PUB-161116-2; (disrupted) ppp2r3a<zf748/zf748> ZDB-PUB-161116-2; (disrupted) ppp2r3a<ihb369/ihb369> ZDB-PUB-181128-5; 1 more
- prickle1a: (disrupted) WT + MO1-prickle1a ZDB-PUB-101004-8
- prkcsh: (disrupted) WT + MO1-prkcsh ZDB-PUB-091023-19
- prom2: (disrupted) AB/TL + MO4-prom2 ZDB-PUB-211005-1
- prrx1a: (disrupted) prrx1a<el558/el558> + MO2-prrx1a ZDB-PUB-201002-141; (disrupted) WT + MO2-prrx1a ZDB-PUB-201002-141; (disrupted) AB + MO3-prrx1a ZDB-PUB-170908-5; 3 more
- ptger4a: (process quality) WT + MO2-ptger4a ZDB-PUB-140901-1
- ptgs1: (process quality) WT + MO1-ptgs1 ZDB-PUB-140901-1
- ptpn11a: (disrupted) WT + MO1-ptpn11a ZDB-PUB-070711-24
- ptpn21 (protein tyrosine phosphatase non-receptor type 21): (arrested) y1Tg + MO1-ptpn21 ZDB-PUB-071001-19
- rac1a: (decreased process quality) AB/TL + MO1-rac1a ZDB-PUB-141218-8
- rac1b (Rac family small GTPase 1b): (decreased process quality) AB/TL + MO1-rac1b ZDB-PUB-141218-8
- rad21a: (disrupted) sd2Tg; zp5Tg + MO2-rad21a ZDB-PUB-151001-6
- raf1a: (disrupted) WT + MO1-raf1a ZDB-PUB-070711-24
- rangrf: (disrupted) AB + MO1-rangrf ZDB-PUB-160224-5
- rbm24a: (disrupted) WT + MO1-rbm24a ZDB-PUB-111027-38; (disrupted) zn1Tg + MO1-rbm24a ZDB-PUB-111027-38
- rbm24b: (disrupted) zn1Tg + MO1-rbm24b ZDB-PUB-111027-38; (disrupted) WT + MO1-rbm24b ZDB-PUB-111027-38
- rbp7a: (disrupted) AB + MO1-rbp7a ZDB-PUB-150630-3
- reep5: (disrupted) twu34Tg + MO1-reep5 ZDB-PUB-200222-3; (arrested) WT + MO1-reep5 ZDB-PUB-200222-3; (disrupted) WT + MO1-reep5 ZDB-PUB-200222-3; 1 more
- rer1: (process quality) AB + MO2-rer1 ZDB-PUB-130403-6
- rfx2: (decreased process quality) WT + MO2-rfx2 ZDB-PUB-120112-1
- rhoua: (process quality) s883Tg + MO2-rhoua ZDB-PUB-140513-393; (process quality) s883Tg + MO1-rhoua ZDB-PUB-140513-393
- rnf115a: (disrupted) twu34Tg/twu34Tg + CRISPR1-rnf115a ZDB-PUB-180531-6; (disrupted) twu34Tg + MO1-rnf115a ZDB-PUB-180531-6
- rnf2: (disrupted) rnf2<ibl31/ibl31>; twu34Tg (TL) ZDB-PUB-190315-4; (disrupted) rnf2<ibl31/ibl31> (TL) ZDB-PUB-190315-4
- rnf207b (ring finger protein 207b): (disrupted) AB/TU + MO1-rnf207b + MO4-tp53 ZDB-PUB-141005-1; (disrupted) AB/TU + MO2-rnf207b + MO4-tp53 ZDB-PUB-141005-1
- rock2b: (disrupted) AB + MO2-rock2b ZDB-PUB-101201-10; (disrupted) AB + MO1-rock2b ZDB-PUB-101201-10
- rp2: (process quality) twu34Tg + MO2-rp2 ZDB-PUB-100826-13; (process quality) twu34Tg + MO1-rp2 ZDB-PUB-100826-13; (process quality) b1229Tg + MO1-rp2 ZDB-PUB-150703-11
- rttn: (decreased process quality) NHGRI-1 + MO1-rttn ZDB-PUB-230329-37; (decreased process quality) NHGRI-1 + CRISPR2-rttn ZDB-PUB-230329-37; (decreased process quality) NHGRI-1 + CRISPR1-rttn ZDB-PUB-230329-37
- s1pr1: (disrupted) AB/TU + MO2-s1pr1 ZDB-PUB-121220-12; (decreased occurrence) twu34Tg + MO2-s1pr1 ZDB-PUB-180622-31
- sap30l: (disrupted) AB + MO2-sap30l ZDB-PUB-120724-30; (disrupted) AB + MO2-sap30l + MO4-tp53 ZDB-PUB-120724-30; (disrupted) AB + MO1-sap30l ZDB-PUB-120724-30; 1 more
- scn12aa: (arrested) f2Tg + MO1-scn12aa ZDB-PUB-100330-29; (arrested) WT + MO1-scn12aa ZDB-PUB-100330-29; (arrested) WT + MO1-scn12aa + MO4-tp53 ZDB-PUB-100330-29; 2 more
- scn5lab: (decreased process quality) f2Tg + MO1-scn5lab + MO4-tp53 ZDB-PUB-130607-12; (arrested) WT + MO1-scn5lab + MO4-tp53 ZDB-PUB-100330-29; (arrested) WT + MO1-scn5lab ZDB-PUB-100330-29; 3 more
- sdc2: (process quality) AB + MO4-sdc2 ZDB-PUB-130927-31; (process quality) AB + MO5-sdc2 ZDB-PUB-130927-31
- septin15: (decreased occurrence) WT + MO1-septin15 ZDB-PUB-170328-9
- septin6: (process quality) WT + MO2-septin6 ZDB-PUB-140402-8; (process quality) WT + MO1-septin6 ZDB-PUB-140402-8
- setd7: (disrupted) twu34Tg + MO2-setd7 ZDB-PUB-150523-8
- sfpq (splicing factor proline/glutamine-rich): (disrupted) sfpq<kg41/kg41> ZDB-PUB-170411-8
- skia: (arrested) WT + MO2-skia ZDB-PUB-121010-38; (disrupted) WT + MO2-skia ZDB-PUB-121010-38
- slc25a25b: (disrupted) WT + MO2-slc25a25b ZDB-PUB-180807-6; (disrupted) WT + MO1-slc25a25b ZDB-PUB-180807-6
- slc2a12: (disrupted) twu34Tg + MO2-slc2a12 ZDB-PUB-141019-1
- slc8a4a: (disrupted) TL + MO1-slc8a4a ZDB-PUB-070504-2; (disrupted) TL + MO2-slc8a4a ZDB-PUB-070504-2
- smad1: (arrested) WT + MO1-smad1 ZDB-PUB-070907-21
- smad4a: (disrupted) WT + MO6-smad4a ZDB-PUB-160802-5
- smad5: (arrested) WT + MO3-smad5 ZDB-PUB-070907-21; (arrested) smad5<dty40/dty40> ZDB-PUB-070907-21
- smarca4a: (disrupted) smarca4a<s481/s481> ZDB-PUB-110214-21; (disrupted) smarca4a<a8/a8>; twu34Tg ZDB-PUB-110214-21
- smarcd3b: (disrupted) WT + MO1-smarcd3b ZDB-PUB-070122-28; (disrupted) twu34Tg + MO1-smarcd3b ZDB-PUB-110701-10
- smyd1b (SET and MYND domain containing 1b): (arrested) smyd1b<tm123a/tm123a> ZDB-PUB-250126-2
- smyd3: (disrupted) twu34Tg + MO4-smyd3 ZDB-PUB-150523-8
- smyd4: (disrupted) smyd4<zf3020/zf3020>; zf2036Tg ZDB-PUB-180816-16
- snai1b: (process quality) AB + MO1-snai1b ZDB-PUB-140513-279; (process quality) twu34Tg + MO1-snai1b ZDB-PUB-140513-279; (decreased process quality) snai1b<bns351/bns351>; bns193Tg ZDB-PUB-210622-50
- snx10a: (disrupted) WT + MO2-snx10a ZDB-PUB-110817-6; (disrupted) WT + MO1-snx10a ZDB-PUB-110817-6
- sox17: (disrupted) WT + MO2-sox17 ZDB-PUB-101011-54
- sox9b: (decreased process quality) WT + MO3-sox9b ZDB-PUB-130710-18
- spag6: (disrupted) spag6<ci1013/ci1013> ZDB-PUB-210525-14
- spaw: (process quality) spaw<t30973/t30973>; twu34Tg ZDB-PUB-131218-17; (process quality) WT + MO1-spaw ZDB-PUB-030425-22; (process quality) spaw<t30973/t30973> ZDB-PUB-131218-17; 4 more
- stk36: (disrupted) AB + MO1-stk36 + MO4-tp53 ZDB-PUB-090324-16
- stra6: (disrupted) y1Tg + MO2-stra6 ZDB-PUB-080309-28
- stx4: (decreased process quality) stx4<ci1016/ci1016> ZDB-PUB-220524-4
- surf1: (disrupted) WT + MO1-surf1 ZDB-PUB-070907-25
- syne1b: (disrupted) twu26Tg + MO2-syne1b ZDB-PUB-170615-9; (disrupted) twu26Tg + MO1-syne1b ZDB-PUB-170615-9
- synpo2lb: (disrupted) WT + MO1-synpo2lb ZDB-PUB-100317-14
- tafazzin: (disrupted) WT + MO4-tafazzin ZDB-PUB-190517-2; (arrested) WT + MO1-tafazzin ZDB-PUB-060703-2
- tbck: (process quality) f1Tg + MO2-tbck ZDB-PUB-221228-3
- tbx1: (disrupted) tbx1<tm208/tm208> ZDB-PUB-130410-19; (disrupted) AB + MO2-tbx1 ZDB-PUB-100614-24
- tbx20: (disrupted) AB + MO1-tbx20 ZDB-PUB-021105-11
- tbx2a: (arrested) WT + MO1-tbx2a ZDB-PUB-070504-19; (delayed) WT + MO1-tbx2a ZDB-PUB-070504-19; (disrupted) twu26Tg + MO2-tbx2a ZDB-PUB-110502-3
- tbx2b: (disrupted) s843Tg + MO5-tbx2b ZDB-PUB-080326-29; (disrupted) twu26Tg + MO4-tbx2b ZDB-PUB-110502-3
- tbx3a: (delayed) WT + MO1-tbx3a ZDB-PUB-070504-19; (arrested) WT + MO1-tbx3a ZDB-PUB-070504-19
- tbx5a: (disrupted) WT + MO4-tbx5a ZDB-PUB-080801-8; (arrested) WT + MO2-tbx5a ZDB-PUB-090407-19; (process quality) WT + MO1-tbx5a ZDB-PUB-171128-11; 17 more
- tbx5b: (disrupted) s883Tg + MO1-tbx5b ZDB-PUB-130312-12; (process quality) tbx5b<ch3/ch3> (AB) ZDB-PUB-181212-15; (disrupted) s849Tg; uto1Tg + MO1-tbx5b ZDB-PUB-121214-11; 4 more
- tbxta: (disrupted) WT + MO1-tbxta ZDB-PUB-091023-7
- tctn2: (disrupted) twu34Tg + MO1-tctn2 ZDB-PUB-180531-6
- tdp2b: (disrupted) WT + MO1-tdp2b + MO2-tdp2b ZDB-PUB-071129-9; (disrupted) WT + MO3-tdp2b ZDB-PUB-071129-9; (disrupted) WT + MO1-tdp2b ZDB-PUB-071129-9; 1 more
- thsd7aa (thrombospondin, type I, domain containing 7Aa): (decreased occurrence) AB + MO1-thsd7aa ZDB-PUB-160804-9
- tie1: (decreased process quality) tie1<bns208/bns208>; f2Tg; y7Tg ZDB-PUB-201002-150
- tmem65 (transmembrane protein 65): (process quality) twu34Tg + MO1-tmem65 ZDB-PUB-150926-8; (process quality) WT + MO1-tmem65 ZDB-PUB-150926-8
- tmem88a: (decreased process quality) twu34Tg + MO3-tmem88a + MO4-tmem88a ZDB-PUB-130816-37
- tmsb4x: (decreased process quality) WT + MO1-tmsb4x ZDB-PUB-140513-144; (decreased process quality) twu34Tg + MO1-tmsb4x ZDB-PUB-140513-144
- tnni1b: (decreased process quality) tnni1b<zf3081/zf3081> ZDB-PUB-180726-6
- tnnt2a: (disrupted) tnnt2a<hu11320/hu11320> (TL) ZDB-PUB-210501-31
- tollip: (decreased occurrence) AB + MO2-tollip ZDB-PUB-150626-1; (decreased occurrence) AB + MO3-tollip ZDB-PUB-150626-1; (decreased occurrence) AB + MO1-tollip ZDB-PUB-150626-1
- traf7: (decreased process quality) sd2Tg/sd2Tg; zn1Tg/zn1Tg + MO1-traf7 ZDB-PUB-230413-50
- trib3: (disrupted) WT + MO1-trib3 ZDB-PUB-140123-11
- trip11: (decreased process quality) sd7Tg/sd7Tg + MO1-trip11 ZDB-PUB-221203-7; (decreased process quality) sd7Tg/sd7Tg + CRISPR1-trip11 ZDB-PUB-221203-7
- tspy: (disrupted) twu34Tg + MO2-tspy ZDB-PUB-201021-7
- unc45b: (arrested) AB + MO1-unc45b ZDB-PUB-061229-29
- unm_hu202: (disrupted) unm_hu202<hu202> ZDB-PUB-100730-1
- unm_hu304: (disrupted) unm_hu304<hu304> ZDB-PUB-100730-1
- vangl2: (process quality) vangl2<m209/m209>; s974Tg ZDB-PUB-181212-27; (disrupted) vangl2<m209/m209> ZDB-PUB-100726-9
- vegfaa: (process quality) vegfaa<zf1090/zf1090> ZDB-PUB-170224-3; (process quality) vegfaa<zf1090/zf1090>; la116Tg; sd7Tg ZDB-PUB-170224-3; (process quality) la116Tg; sd7Tg + MO9-vegfaa ZDB-PUB-170224-3
- wasf2: (process quality) twu34Tg + CRISPR1-wasf2 ZDB-PUB-200506-13
- wdr62 (WD repeat domain 62): (disrupted) WT + MO2-wdr62 ZDB-PUB-220710-15
- wnt11: (disrupted) wnt11<fh224/fh224> ZDB-PUB-130410-19
- wnt3a: (disrupted) TL + MO1-wnt3a ZDB-PUB-090106-17
- wnt8a (wingless-type MMTV integration site family, member 8a): (disrupted) TL + MO1-wnt8a ZDB-PUB-090106-17
- wtip: (decreased occurrence) AB + MO2-wtip ZDB-PUB-160804-11; (decreased occurrence) f1Tg + MO2-wtip ZDB-PUB-160804-11
- zfpm1 (zinc finger protein, FOG family member 1): (arrested) WT + MO1-zfpm1 ZDB-PUB-051207-11; (delayed) zfpm1<nju204/nju204>; twu34Tg ZDB-PUB-190107-1
- zic3 (zic family member 3 heterotaxy 1 (odd-paired homolog, Drosophila)): (disrupted) TU + MO4-zic3 ZDB-PUB-180820-13; (disrupted) zf2036Tg + MO4-zic3 ZDB-PUB-180820-13; (disrupted) AB + MO1-zic3 ZDB-PUB-120202-3

Phenotype: heart looping
The tube morphogenesis process in which the primitive heart tube loops asymmetrically. This looping brings the primitive heart chambers into alignment preceding their future integration. Heart looping begins with dextral-looping and ends when the main regional divisions of the mature heart and primordium of the great arterial trunks become established preceding septation.
Identifier: GO:0001947
Synonyms: cardiac looping
Parent terms: is a embryonic heart tube morphogenesis; part of determination of heart left/right asymmetry
